Organism: Mus musculus
Source: miEAA, miRTarBase mature

microRNAs (8):
- mmu-miR-1298-5p
- mmu-miR-136-5p
- mmu-miR-181a-5p
- mmu-miR-181b-5p
- mmu-miR-181c-5p
- mmu-miR-181d-5p
- mmu-miR-3473c
- mmu-miR-664-3p

microRNA set: Aqp3
